microRNA set: MYH7B
Species: Homo sapiens
Database: miEAA, miRTarBase mature

microRNAs (1):
hsa-miR-124-3p
